Gene list: HPN
Species: Homo sapiens
Database: Harmonizome dataset DGIdb Drug Targets 2026
Description: hepsin. This gene encodes a type II transmembrane serine protease that may be involved in diverse cellular functions, including blood coagulation and the maintenance of cell morphology. Expression of the encoded protein is associated with the growth and progression of cancers, particularly prostate cancer. The protein is cleaved into a catalytic serine protease chain and a non-catalytic scavenger receptor cysteine-rich chain, which associate via a single disulfide bond. Alternative splicing results in multiple transcript variants. [provided by RefSeq, Jan 2013] (NCBI Entrez Gene Database, 3249)
Link: https://dgidb.org/results?searchType=drug&searchTerms=HPN
Set type: drug
Association: protein-drug associations by data aggregation and curation
Measurement: association by data aggregation

Genes (1):
- PTPN1 (protein tyrosine phosphatase non-receptor type 1)
